Organism: Homo sapiens
Source: miEAA, GO Annotations indirect mature

microRNAs (6):
hsa-miR-181a-5p, hsa-miR-548m, hsa-miR-17-5p, hsa-miR-335-5p, hsa-miR-675-5p, hsa-miR-22-3p

microRNA set: spermidine deacetylation (GO:0106048)
